serotonin receptor signaling pathway
Gallus gallus, Gene Ontology annotations

The series of molecular signals generated as a consequence of a serotonin receptor binding to one of its physiological ligands.

Identifier: GO:0007210
Synonyms: serotonin receptor signalling pathway
Parent terms: is a signal transduction; part of cellular response to dopamine
Child terms with annotated genes: adenylate cyclase-activating serotonin receptor signaling pathway (3); serotonin-gated cation-selective signaling pathway (1)
Aspect: biological process
Evidence codes: IEA electronic annotation

Genes annotated directly (1):
- HTR3A (5-hydroxytryptamine receptor 3A): involved in, IEA

Further genes annotated to more specific terms (3):
HTR6, ADCY6, HTR4
